# decreased circulating interleukin-2 level

Organism: Mus musculus
Source: Mouse Genome Informatics, Mammalian Phenotype annotations of single-gene genotypes

reduction in the amount in the blood of a soluble substance elaborated by antigen- or mitogen-stimulated T-cells which induces DNA synthesis in naive lymphocytes

Genes whose perturbation gives this phenotype (5):
- C9orf72 (C9orf72, member of C9orf72-SMCR8 complex): C9orf72<tm1.1Eggn>/C9orf72<+> PMID:27412785
- Foxn1 (forkhead box N1): Foxn1<nu>/Foxn1<nu> PMID:9820556
- Irf1 (interferon regulatory factor 1): Irf1<tm1Cwe>/Irf1<tm1Cwe> PMID:9379011
- Nfkb1 (nuclear factor of kappa light polypeptide gene enhancer in B cells 1, p105): Nfkb1<tm1Sley>/Nfkb1<tm1Sley> PMID:19060899
- Stat4 (signal transducer and activator of transcription 4): Stat4<tm1Gru>/Stat4<tm1Gru> PMID:15041039

Identifier: MP:0008600
Synonyms: decreased circulating IL-2 level; decreased circulating IL2 level; decreased circulating interleukin II level; decreased circulating interleukine 2 level; decreased circulating lymphocyte mitogenic factor level; decreased circulating Ro-23-6019 level
Parent terms: is a abnormal circulating interleukin-2 level; is a decreased circulating interleukin level; is a decreased interleukin-2 level
